Organism: Homo sapiens
Source: GeneSigDB
Tissue: Breast
Study organism: Human
Platform: Custom cDNA Array
Source paper: PMID 15136595, Table21

Genes (35):
ACLY ANXA8 APOE ATF5 CCNL2 CREM EFEMP1 ELOA EPB42 FAAH FCGR3A GSR GTF2H3 JPT1 KPNA2 KRT13 MGST1 NDP NFAT5 NME1 NME2 PCDHB2 PLD3 PRPSAP1 PTPRC
RALGDS RTKN SCARA3 SEC61A1 SLC35B1 SLC7A10 STOML1 SURF4 TBPL1 TFRC

Signature: Breast_Ayers04_74genes_Response
Table 2. The List of Top 74 Genes Included in the Response Prediction Model
